Organism: Drosophila melanogaster
Source: FlyEnrichr library GO Cellular Component 2018
Set type: genes annotated to a Gene Ontology cellular component

Genes (11):
- Rpt3 (Regulatory particle triple-A ATPase 3)
- Rpt2 (Regulatory particle triple-A ATPase 2)
- Rpn2 (Regulatory particle non-ATPase 2)
- Rpt5 (Regulatory particle triple-A ATPase 5)
- Rpt3R (Regulatory particle triple-A ATPase 3-related)
- Rpn1 (Regulatory particle non-ATPase 1)
- Rpt4 (Regulatory particle triple-A ATPase 4)
- Rpt4R (Regulatory particle triple-A ATPase 4-related)
- Rpt6R (Regulatory particle triple-A ATPase 6-related)
- Rpt1 (Regulatory particle triple-A ATPase 1)
- Rpt6 (Regulatory particle triple-A ATPase 6)

Gene list: cytosolic proteasome complex (GO:0031597)
